Organism: Nakaseomyces glabratus CBS 138
Source: Gene Ontology annotations
Aspect: biological process
Evidence codes: IEA electronic annotation

Genes annotated directly (2):
- CAGL0K12452g: acts upstream of or within, IEA
- CAGL0M02079g: acts upstream of or within, IEA

GO term: positive regulation of GTPase activity
Any process that activates or increases the activity of a GTPase.
Identifier: GO:0043547
Synonyms: up regulation of GTPase activity; up-regulation of GTPase activity; upregulation of GTPase activity
Parent terms: is a regulation of GTPase activity; is a positive regulation of hydrolase activity
